# episodic ataxia

Organism: Homo sapiens
Source: Harmonizome dataset HPO Gene-Disease Associations
Set type: phenotype
Association: gene-phenotype associations by mapping disease genes to disease phenotypes
Measurement: association by data aggregation

A neuromuscular disease characterized by sporadic bouts of ataxia with or without continuous muscle movement. (Human Disease Ontology, DOID_963)

Genes (7):
CACNA1A, PDHA1, CACNB4, OTC, SLC2A1, KCNA1, SLC1A3

Link: http://compbio.charite.de/hpoweb/showterm?id=HP:0002131
